Organism: Homo sapiens
Source: Enrichr library DSigDB
Set type: genes related to a drug: targets, kinase assay hits, perturbation signatures and literature links
Resource: http://tanlab.ucdenver.edu/DSigDB/DSigDBv1.0/

Genes (56):
TOP2A PIM2 KLK3 CD40 UGT1A7 DNMT1 IL6 SREBF2 FASLG UGT1A8 IL5 COMT BID IL1B CCNB1 UGT1A10 HSD17B10 UGT1A9 CASP9 TOP1 CASP7 CSNK1G2 RELA BIRC5 UGT1A1
TP53 CXCL8 CYP3A4 STK16 HMOX1 ALOX15 BAK1 DIO2 TNF IL13 NFATC2 KDM4E MMP9 TDP1 NFE2L2 ALOX12 MAPK3 RECQL CDKN1A APEX1 CYP1A2 CYP2C9 CASP3 AR POLK
CASP8 MAPT IL4 MAPK1 PARP1 MAP3K5

Gene list: Fisetin CTD 00000919
